# nuclear pore localization

Organism: Macaca mulatta
Source: Gene Ontology annotations
Aspect: biological process
Evidence codes: IBA biological aspect of ancestor; IEA electronic annotation

Any process in which nuclear pores are transported to, or maintained in, a specific location.

Genes annotated directly (5):
- LMNB1 (lamin B1): involved in, IBA
- LMNB2 (lamin B2): involved in, IBA
- FXR1 (FMR1 autosomal homolog 1): involved in, IEA
- LMNA (lamin A/C): involved in, IBA
- NDC1 (NDC1 transmembrane nucleoporin): involved in, IEA

Identifier: GO:0051664
Synonyms: establishment and maintenance of nuclear pore localization; nuclear pore localisation
Parent terms: is a nucleus organization; is a protein-containing complex localization; is a localization within membrane
